# AKAP8L (A-kinase anchoring protein 8 like)

Organism: Homo sapiens
Source: ChEA3 tissue library, innate immunity
Content: genes co-expressed with the factor in samples of this tissue

Co-expressed genes (300):
MCRIP1, ARFGAP1, DAPK3, RP4-583P15.15, FZR1, RP11-710M11.1, INAFM1, PMS2CL, XAB2, ELMO3, ZNF579, HRAS, CDC34, VPS4A, AC110615.1, CTD-2192J16.22, PTOV1, MIB2, RP11-435I10.4, FAM50A, SNRNP70, WASH3P, CCDC152, MAP2K2, RP11-134F2.8,
ZNF358, NENF, MZT2B, FAAP20, SCNN1D, B3GALT6, CFD, NFKBIL1, C1QTNF12, MRGBP, GFER, NOP53, MOB2, TFPT, ZNRF1, GADD45GIP1, NKX6-2, CHMP4B, THAP3, RAD9A, BUD31, DNASE1L2, STARD10, TSSC4, ZFPM1,
SCX, WASH6P, ZNF428, RNASEK-C17orf49, SELENOO, LTC4S, PHKG1, CLASRP, LIN37, ADIRF, GPATCH3, FAM161B, NPFF, CCDC9, PRKRIP1, STUB1, CLEC11A, RBM10, STK11, TREH, TMEM79, FKBP2, CST6, SART1, PRR5,
EVA1B, SAMD11, BCL7C, TNNC2, RPL3P4, BMP8A, TECRP1, SAT2, ZNF205, CTU1, BATF, AP003419.11, SERTAD1, TSR3, ARMC5, ETFB, ZNF580, ZNF444, SAP30BP, NDUFS6, E4F1, LENG1, OGFR, CCDC124, MMACHC,
BGLAP, SIRT6, SNCG, GADD45G, SPRN, LENG9, LUC7L, TMEM200B, RP13-512J5.1, TPGS1, CCM2, CTSF, NFKBIB, CT45A11P, RP11-397E7.4, ZGPAT, USE1, YJU2, PTDSS2, SMTN, RPS4Y1, FBXL15, CNTD1, FOXH1, LY6K,
GTF2IRD1P1, POLR2L, ZNF784, COPS9, TRIR, EDF1, AAMDC, C1QA, MSRB2, KRTCAP3, CDK11A, NDUFB11, PQBP1, SNORC, MAD2L2, TEN1-CDK3, PMFBP1, YIPF2, UBE2S, TMUB1, ATG4D, AP5Z1, MICALL2, TCAP, MCRIP2,
GS1-393G12.13, PPP2R2D, MRNIP, FAM3D, CLTB, MRPL41, WASH2P, DDRGK1, SWI5, TRMU, SCN1B, DENND6B, CTD-2510F5.6, UBALD2, LPAR2, ZNF622, BAG1, EEF1D, NICOL1, CHMP2A, UBE2J2, SCAF1, CDK9, MRPL23, ENKD1,
CYP2D7, PPAN, CRYGS, LPCAT1, LYSMD4, DNLZ, RSPH9, WHR1, NDUFA13, WASHC1, DPP7, STX5, SLC12A5, RAPSN, RP11-434D12.1, TRPC2, AC006011.4, SNF8, C1QTNF4, CENPB, NSUN5P2, IFI27L2, IDUA, NPDC1, FO538757.1,
SAFB2, CTC-260F20.3, TMEM265, ZSCAN5DP, SLC5A2, CORT, ANKDD1A, SPHK1, SNX22, ANKRD24, HSD17B14, FBXO44, RNASE1, CYBA, LIMS2, AURKAIP1, PERM1, AK1, TMEM63B, SETD6, GTPBP6, RP11-315D16.2, RP9, NANS, C1orf50,
CCDC12, WDR13, ZP3, DLGAP4, LRRC23, SARNP, SGTA, ZNF777, CFAP410, SPATA2L, RPS9, SLC25A18, NFKBIE, EIF4EBP3, RP11-574K11.31, C7orf25, FAM193B, ARMCX7P, EGLN2, CST3, MNMIP1, HLX, C11orf68, STX4, CLEC3B,
FBXW4, TBC1D3L, ATOX1, ZGLP1, EMC9, NANOS3, PSCA, CRTC1, POMZP3, CD2BP2, FOLR2, SEM1, GCGR, MBD3, TEX29, RP11-430K21.2, RILP, CHMP6, BRMS1, RHBDD3, LMNTD2, ATG4B, CDK11B, SMG9, ETV3L,
RP9P, CEMP1, GPAT4, METRNL, RHOC, SDHAF2, TUSC2, ATP6V1C2, DGAT1, ARFRP1, CDK16, PDRG1, MLLT1, RPL36AL, DOHH, BAALC, AC002398.9, TMEM255B, ARPC5L, NOXA1, JOSD2, GMEB2, HES4, DVL1, RP3-395C13.1
